GO term: CCA tRNA nucleotidyltransferase activity
Species: Gallus gallus
Database: Gene Ontology annotations
Description: Catalysis of the reaction: a tRNA precursor + ATP + 2 CTP = a tRNA with a 3' CCA end + 3 diphosphate.
Identifier: GO:0004810
Parent terms: is a cytidylyltransferase activity; is a catalytic activity, acting on a tRNA
Aspect: molecular function
Evidence codes: IEA electronic annotation

Genes annotated directly (1):
- TRNT1 (tRNA nucleotidyl transferase 1): enables, IEA
